# ERCC8 (ERCC excision repair 8, CSA ubiquitin ligase complex subunit)

Organism: Homo sapiens
Source: RegNetwork

Targets (6):
DDB1, UQCRQ, XAB2, GTF2H2, ERCC6, CBR1
